# KCMF1 (potassium channel modulatory factor 1)

Organism: Homo sapiens
Source: ChEA3 tissue library, cervix
Content: genes co-expressed with the factor in samples of this tissue

Co-expressed genes (300):
METAP2, RPL5, VDAC2, EIF2S2, ING2, DNAJA2, GLO1, VTI1B, EEF1A1P13, PEX19, EEF1A1P11, FBXO28, PRPS2, GSPT1, ACBD5, NPM1, ILF2, EIF2A, CNOT11, HSDL2, MIS18A, GOT2, DLAT, SRP72, NUDT21,
ZW10, CCT8, EEF1A1P6, RP11-343C2.11, MCU, HIBADH, RPS4X, JPT2, TWF1, SMS, RP11-20O24.4, ATF1, CDYL, LEO1, BRAP, STRAP, TPD52, DERA, SLC25A15, GDI2, RPL27, CTNNAL1, AAGAB, PPP1CC, EIF3FP3,
UBE2G1, POLR1D, PARL, MTFR1, CENPH, COQ3, GGCT, EIF3I, ENOPH1, MRPL19, MND1, CHCHD3, UTP18, NSA2, HDGF, CNOT8, PPIL1, GRSF1, EIF3H, MRPL3, MRPS35, NACA, ABHD10, RP11-641D5.1, ILRUN,
SRP9P1, OLA1, MRPL45, VAMP7, YES1, SUCLG2, RHEB, GOLGA5, KCTD9, DCLRE1B, TOMM22, DENR, TOMM70, BUD13, METAP1, RPS11, UBA2, RPS3A, AATF, KARS1, HNRNPF, TRUB1, RALBP1, ANP32E, BZW1,
KHDRBS1, SF3A3, PPP2CA, RPS24, AC084219.2, AURKA, HMG20A, RP11-111K18.1, PIP4K2C, PSMD4, PTGES3, RPL14P1, SMN2, ZCRB1, TSEN15, RPS27A, LRRC42, SMAP1, PLAA, PRKCI, PPP1R11, CCT4, RRAS2, RP11-73M18.2, DIMT1,
COMMD7, RDX, GOLPH3L, LSM14A, RWDD4, PPP3R1, SRGAP2D, PSMD5, ARCN1, PAICS, RHNO1, RPS25, HMGB3, EIF2S3B, UAP1, RBMX2, AHSA1, COX10, TOMM34, MEA1, MKRN1, SLBP, EEF1G, TMLHE, CMAS,
VDAC3, FAHD1, SETD3, RAC1, PRPS1, RAB8A, CENPQ, ALKBH1, RSL1D1, LSM12P1, PTPN11, BTRC, INTS13, FBL, PDCD5, RAD21, PWP1, PPA1, BOD1, MRPL16, UBE2J1, MEAF6, FIP1L1, CSNK2A2, RP4-734P14.4,
TFG, ZFP91, CUL1, SLC25A43, PRDX6, UPRT, FBXO45, ATP23, STAU1, PTGR1, CLNS1A, MRPL30, DESI2, AL109923.1, WASL, ELL2, LSM2, ZBTB2, UBAP1, RAB1A, LYSMD1, NDUFA8, RMI2, HSPE1-MOB4, RDH14,
SH3BGR, CUL2, CHCHD4, PSMC1P1, SHCBP1, PET117, UBE2Q1, HMCES, EEF1A1P16, UBE2T, BFAR, RP11-61N20.3, CHP1, PPP2R5A, GALNTL6, AL022067.1, PRSS23, PDHX, PEX7, KIF2A, NPM3, NUFIP1, HDDC2, CHAC2, CCT7,
MRPL10, CMPK1, VCF1, USP7, PPP1R8, MAPK6, UQCRH, LRRC59, TMEM183A, POLR2C, PAIP1, SBDS, LTAP1, COPRS, RIDA, MZT1, EIF3E, NUDT12, GTF2E1, NRAS, EIF4H, DCUN1D5, PDCD2L, SAE1, CCNY,
MRPL15, PRUNE1, CEP55, XTBD1, BIRC5, COMMD3-BMI1, COPZ1, BRD7, THOC3, EEF1A1P22, PSMB5, CHRAC1, RP11-550F7.1, MRPS10, KLHL12, AP1S1, TMSB10, NHEJ1, TCEA1, MRPL39, UQCRC2, SMIM10, SYCE2, TMEM263, NEDD8-MDP1,
ENOX2, ANP32A, TRMT1L, DCTN2, PRPF4, MARCHF5, UBE2R2, YME1L1, RTF1, PPP6C, ISOC1, CDCA7L, SRPK2, CRK, PPM1G, MFAP1, BTF3, RP11-500M8.7, SERP1, PLEKHA8P1, TNNT1, FMC1-LUC7L2, EEF1A1P7, HMGN4, SSRP1
